Organism: Homo sapiens
Source: Harmonizome dataset Pathway Commons Protein-Protein Interactions
Set type: interacting protein
Association: protein-protein associations from low-throughput or high-throughput protein-protein interaction data
Measurement: association by data aggregation

Genes (5):
CNST, GJA1, TJP1, TJP3, UBC

Gene set: GJC1
gap junction protein, gamma 1, 45kDa. This gene is a member of the connexin gene family. The encoded protein is a component of gap junctions, which are composed of arrays of intercellular channels that provide a route for the diffusion of low molecular weight materials from cell to cell. Alternatively spliced transcript variants encoding the same isoform have been described. [provided by RefSeq, Jul 2008] (NCBI Entrez Gene Database, 10052)
Link: http://www.ncbi.nlm.nih.gov/gene/10052
